Organism: Homo sapiens
Source: Gene Ontology annotations
Aspect: cellular component
Evidence codes: IDA direct assay; IEA electronic annotation; IPI physical interaction; TAS traceable author statement

Genes annotated directly (10):
- ALKBH5 (alkB homolog 5, RNA demethylase): is active in, IDA PMID:37474102
- BCL11A (BCL11 transcription factor A): located in, IDA PMID:16704730
- BCL6 (BCL6 transcription repressor): located in, IDA PMID:16704730
- CPSF6 (cleavage and polyadenylation specific factor 6): located in, IDA PMID:17267687; IDA PMID:9659921
- HNRNPM (heterogeneous nuclear ribonucleoprotein M): located in, IDA PMID:19874820
- NEAT1 (nuclear paraspeckle assembly transcript 1): is active in, TAS PMID:31048766; IDA PMID:19716791 | located in, IEA
- NONO (non-POU domain containing octamer binding): is active in, IDA PMID:19716791 | located in, IDA PMID:19217333; IPI PMID:22416126
- NUDT21 (nudix hydrolase 21): located in, IDA PMID:15169763
- PSPC1 (paraspeckle component 1): is active in, IDA PMID:11790299; IDA PMID:19716791 | located in, IPI PMID:22416126; IEA
- SFPQ (splicing factor proline and glutamine rich): located in, IDA PMID:19874820; IPI PMID:22416126; IDA PMID:25765647; IEA

Complexes and other annotated entities (29):
- ATOH7 (atonal bHLH transcription factor 7): located in, IEA
- Homo sapiens: located in, IEA
- HSALNT0363274: located in, IEA
- HSALNT0363277: located in, IEA
- HSALNT0363278: located in, IEA
- HSALNT0363280: located in, IEA
- HSALNT0363281: located in, IEA
- HSALNT0363282: located in, IEA
- HSALNT0363283: located in, IEA
- HSALNT0363284: located in, IEA
- HSALNT0363286: located in, IEA
- HSALNT0363287: located in, IEA
- LHRI_LNC1842.1: located in, IEA
- LHRI_LNC1842.12: located in, IEA
- LHRI_LNC1842.2: located in, IEA
- LHRI_LNC1842.5: located in, IEA
- lncAB106.2: located in, IEA
- long non-coding RNA NONHSAT159236.1: located in, IEA
- NEAT1 (nuclear paraspeckle assembly transcript 1): is active in, TAS PMID:31048766; IDA PMID:19716791 | located in, IEA
- non-coding RNA: located in, IEA
- non-protein coding lnc-LTBP3-2:5: located in, IEA
- NONO-PSPC1 RNA-binding complex: located in, IPI PMID:22416126
- nuclear paraspeckle assembly transcript 1: located in, IEA
- PREDICTED lncRNA (TCONS_00047450): located in, IEA
- SFPQ-NONO RNA-binding complex: located in, IPI PMID:22416126
- SFPQ-PSPC1 RNA-binding complex: located in, IPI PMID:22416126
- sRNA (ENSG00000277599.1): located in, IEA
- sRNA (ENSG00000278050.1): located in, IEA
- sRNA (ENSG00000278144.1): located in, IEA

GO term: paraspeckles
Discrete subnuclear bodies in the interchromatin nucleoplasmic space, often located adjacent to nuclear specks. 10-20 paraspeckles are typically found in human cell nuclei.
Identifier: GO:0042382
Parent terms: is a nuclear ribonucleoprotein granule
